Rapgef2
Mus musculus, miEAA, NPInter mature

microRNAs (24):
mmu-miR-23a-3p, mmu-miR-23b-3p, mmu-miR-93-3p, mmu-miR-144-3p, mmu-miR-292a-3p, mmu-miR-710, mmu-miR-27a-3p, mmu-miR-6539, mmu-miR-1953, mmu-miR-128-3p, mmu-miR-26b-3p, mmu-miR-17-3p, mmu-miR-132-3p, mmu-miR-20b-3p, mmu-miR-6383, mmu-miR-290a-3p, mmu-miR-20a-3p, mmu-miR-16-1-3p, mmu-miR-27b-3p, mmu-miR-1946a, mmu-miR-467a-3p, mmu-miR-106a-5p, mmu-miR-106b-3p, mmu-miR-212-3p
